Organism: Homo sapiens
Source: Enrichr library ARCHS4 IDG Coexp
Set type: genes whose expression correlates most with the named gene across public RNA-seq samples
Resource: http://amp.pharm.mssm.edu/archs4

Genes (299):
CDKN1C, TUBB8P11, DCT, KLHL33, ARMC9, LGALS7B, CALY, KIF5C, CCDC30, AHCYL2, HPS5, IGSF11, FDX1P1, FAM131C, ANKRD20A7P, NACAD, ZNF114, RP1-52D1.1, ZBTB6, MAP1B, MLANA, UQCRB, NFASC, OCA2, MCOLN3,
UCHL1, ARHGDIG, NPAP1P2, CAMK2N2, RP11-76E16.2, PODXL2, BEX4, TMEM59L, XAGE5, SLC9A7P1, RP11-1060J15.5, GS1-466O4.2, INSYN1, CLBA1, SGCD, MCF2L2, ZNHIT3, NEURL1, ETV5, CHD9, ORC4, NAV1, PCDHA9, SCN11A, PHACTR1,
BORCS8, UGGT2, GAP43, SLC15A5, RP11-319C21.1, RP11-156G14.6, ANK2, KRT18P38, MAP1LC3A, COX18, SVOP, VDAC3P1, CRTAC1, CHL1, FMN1, MTCO2P2, OR7D2, ZNF827, AKR1B10P2, MYO5A, TNR, RP11-430L17.1, CHN2, TM7SF2, TUBA1A,
AC113404.1, CCSER1, PCDH17, RGMB, RP11-141C7.3, MITF, RNF14, ENO2, INSYN2A, SEPTIN3, CYP4F8, AC024060.1, PCDH7, GPR137C, ZFHX2, DNASE1, SCD5, FXYD6, KIF3A, RP11-804M7.1, TCAF1, SEMA3D, GID4, ZNF619, GPR155,
SERPINA12, DSC1, SYT11, ELAVL3, SERF1B, RP1-96H9.5, RP11-578O24.2, XKR4, MMEL1, BEX1, ECEL1, SLC35E2A, CCDC184, CTC-260E6.9, SRP72P1, ALG11, ZNF471, DNER, VWA5A, AC011841.1, VTI1B, ZNF629, FGD4, CTSLP8, PTPRN2,
ZNF280D, PGM2L1, RP11-77H9.1, GAN, CALML5, NECAB2, MON1A, MAP6, ASPRV1, FAM171A1, RPL35P8, GNAL, CCDC50, AC011043.2, FIMP1, CAMLG, NDUFB9P1, GAPDHS, PTPDC1, ATP13A4, NKAP, BBS2, HDIP1, PALM2AKAP2, INA,
TMEM134, RP4-535B20.2, PMEL, SLIT1, DSTYK, TUBB2B, EDNRB, ARHGEF37, CDKL2, DCLK1, REV3L, S100B, STARD6, ARK2C, ANO8, GPATCH11, MLLT11, RP11-119H12.4, FLG2, NDRG4, RBP1, NRG4, RPS15AP1, CTC-260E6.2, TARS2,
KB-1247B1.1, GLYATL1P4, ZNF532, SLC24A5, NRCAM, TTC3, ZNF556, DIO3, KLC1, SOX3, SLC25A4, ADAMTSL3, ST3GAL5, MATCAP1, ZNF136, RTEL1P1, KIFAP3, PPP1R9A, RP11-543P15.1, TUBB2A, RAB39B, AC105402.2, SLC32A1, DCC, SUB1P4,
RNF170, PTH2R, KLHL24, COX6A1P2, DOCK8-AS1, ABCA5, MAGEC1, ABI2, SCN3B, RPL21P110, ABCB5, GNAZ, RP11-94D20.1, TLK2P1, GPR143, CSPG4, PCDHA10, RP11-124L9.1, BAZ2B, CNTN1, PTPRA, VTI1BP1, HNRNPA1P5, ELAVL4, HSD11B1L,
RIC3, RP11-108K3.5, ZKSCAN3, AC133141.1, AC004019.10, ZCCHC12, RP11-270M14.1, SRGAP3, TRPM1, RPL5P33, TYR, GDF1, HDAC6, LRP4, ANKS1A, SHC3, SLITRK3, GPR162, ZKSCAN1, NT5DC3, HMCN1, ZFYVE16, RPL38P1, LCE2B, UNC80,
SHANK2, TSPAN7, ARSD, RPL37P1, CFH, RP11-213G2.5, HPSE2, OSTM1, MAP3K12, CSPG4P12, TPTE2P2, COX6B2, TMT1B, LHX5, TMC1, METTL9, RGS12, RNF214, ZBTB8B, OTP, TNRC6B, NCAM1, ST3GAL6, SLC45A2, HSPA12A,
COLGALT2, RPL5P11, EIF2S2P5, HINFP, RAB3B, BIRC7, SSTR2, RP4-800M22.4, CEP290, RP1-281H8.3, ADCY2, TYRP1, STMN4, CDH19, ACOT8, LINC02898, RP9P, SVBP, PROX1, VTI1BP2, FNTA, GPR19, LONP2, RPL5P4

Gene list: STK32A IDG kinase ARCHS4 coexpression
